GO term: monoatomic ion transmembrane transport
Species: Candida parapsilosis CDC317
Database: Gene Ontology annotations
Description: A process in which a monoatomic ion is transported across a membrane. Monatomic ions (also called simple ions) are ions consisting of exactly one atom.
Identifier: GO:0034220
Synonyms: ion membrane transport; transmembrane ion transport
Parent terms: is a monoatomic ion transport; is a transmembrane transport
Child terms with annotated genes: monoatomic cation transmembrane transport (46); monoatomic anion transmembrane transport (2)
Aspect: biological process
Evidence codes: IEA electronic annotation

Genes annotated directly (1):
- VMA7 (H(+)-transporting V1 sector ATPase subunit F): acts upstream of or within, IEA

Further genes annotated to more specific terms (47):
ALR1, ATP1, ATP2, atp9, CCH1, CNH1, CPAR2_101870, CPAR2_202660, CPAR2_212100, CPAR2_212610, CPAR2_402330, CPAR2_403020, CPAR2_406420, CPAR2_805630, CPAR2_806710, CPAR2_806720, CTR1, CTR2, CUP5, ENA2, FET3, FLC2, FRP1, FRP2, FTH2,
FTR1, HAK1, MID1, MNR2, NHX1, PMA1, PMC1, PMR1, POR1, SMF12, STV1, TFP1, TOK1, TRK1, VMA10, VMA11, VMA13, VMA2, VMA4, VMA5, VPH1, ZRT2
